Organism: Homo sapiens
Source: Harmonizome dataset WikiPathways Pathways 2024
Set type: pathway
Association: protein-pathway associations from curated pathways
Measurement: association by literature curation

Genes (259):
ACKR2, ACKR3, ACKR4, ADORA1, ADORA2A, ADORA2B, ADORA3, ADRA1A, ADRA1B, ADRA1D, ADRA2A, ADRA2B, ADRA2C, ADRB1, ADRB2, ADRB3, AGTR1, AGTR2, APLNR, AVPR1A, AVPR1B, AVPR2, BDKRB1, BDKRB2, BRS3,
C3AR1, C5AR2, CCKAR, CCKBR, CCR1, CCR10, CCR2, CCR3, CCR4, CCR5, CCR6, CCR7, CCR8, CCR9, CCRL2, CHML, CHRM1, CHRM2, CHRM3, CHRM4, CHRM5, CMKLR1, CMKLR2, CNR1, CNR2,
CX3CR1, CXCR1, CXCR2, CXCR3, CXCR4, CXCR5, CYSLTR1, CYSLTR2, DRD1, DRD2, DRD3, DRD4, DRD5, EDNRA, EDNRB, F2R, F2RL1, F2RL2, F2RL3, FFAR1, FFAR2, FFAR3, FPR1, FPR2, FPR3,
FSHR, GALR1, GALR2, GALR3, GHSR, GPER1, GPR12, GPR15, GPR161, GPR17, GPR171, GPR173, GPR174, GPR18, GPR19, GPR20, GPR21, GPR22, GPR25, GPR27, GPR3, GPR31, GPR32, GPR34, GPR35,
GPR37, GPR37L1, GPR39, GPR4, GPR42, GPR45, GPR50, GPR52, GPR6, GPR63, GPR65, GPR68, GPR75, GPR83, GPR85, GPR87, GRPR, HCAR1, HCAR3, HCRTR1, HCRTR2, HRH1, HRH2, HRH3, HTR1A,
HTR1B, HTR1D, HTR1E, HTR1F, HTR2A, HTR2B, HTR2C, HTR4, HTR5A, HTR6, HTR7, LHCGR, LPAR4, LPAR5, LPAR6, LTB4R, MAS1, MAS1L, MC1R, MC2R, MC3R, MC4R, MC5R, MCHR1, MLNR,
MTNR1A, MTNR1B, NMBR, NMUR1, NMUR2, NPBWR1, NPBWR2, NPFFR1, NPFFR2, NPY1R, NPY2R, NPY4R, NPY5R, NTSR1, NTSR2, OPN1LW, OPN1MW, OPN1SW, OPN3, OPN4, OPRD1, OPRK1, OPRL1, OPRM1, OR10A4,
OR10A5, OR10H1, OR10H2, OR10H3, OR10J1, OR11A1, OR12D3, OR14J1, OR1A1, OR1A2, OR1C1, OR1D2, OR1D4, OR1D5, OR1E1, OR1E2, OR1F1, OR1G1, OR1I1, OR1Q1, OR2A4, OR2AG1, OR2B2, OR2B3, OR2B6,
OR2C1, OR2D2, OR2F1, OR2F2, OR2H1, OR2H2, OR2J1, OR2J2, OR2J3, OR2S2, OR2T1, OR2W1, OR3A1, OR3A2, OR3A3, OR5F1, OR5I1, OR5V1, OR6A2, OR6B1, OR7A10, OR7A17, OR7A5, OR7C1, OR7C2,
OR8B8, OR8D2, OXTR, P2RY1, P2RY10, P2RY11, P2RY12, P2RY13, P2RY14, P2RY2, P2RY4, P2RY6, PRLHR, PTAFR, PTGDR, PTGDR2, PTGER1, PTGER2, PTGER3, PTGER4, PTGFR, PTGIR, RGL4, RHO, RRH,
SSTR1, SSTR2, SSTR3, SSTR4, SSTR5, SUCNR1, TBXA2R, TRHR, XCR1

Set: GPCRs class A rhodopsin like
Link: https://www.wikipathways.org/pathways/WP455.html
